GO term: proton motive force-driven mitochondrial ATP synthesis
Species: Bos taurus
Database: Gene Ontology annotations
Description: The chemical reactions and pathways resulting in the formation of ATP driven by transport of protons across a mitochondrial membrane to generate an electrochemical gradient (proton-motive force).
Identifier: GO:0042776
Parent terms: is a proton motive force-driven ATP synthesis; part of oxidative phosphorylation
Aspect: biological process
Evidence codes: IBA biological aspect of ancestor; IEA electronic annotation

Genes annotated directly (1):
- ATP8 (ATP synthase F0 subunit 8): involved in, IBA; IEA

Genes annotated directly: involved in, IBA (10):
ATP5F1E ATP5MF ATP5PO ATP5F1B ATP5MG ATP5ME A0A3Q1M7G3 LOC132343201 LOC132345191 LOC132345003

Genes annotated directly: involved in, IEA (5):
- ATP5F1A (ATP synthase F1 subunit alpha)
- ATP5F1C (ATP synthase F1 subunit gamma)
- ATP5F1D (ATP synthase F1 subunit delta)
- ATP5PD (ATP synthase peripheral stalk subunit d)
- ATP6 (ATP synthase F0 subunit 6)
